Organism: Homo sapiens
Source: Enrichr library Rummagene transcription factors
Set type: gene sets mined from supplementary tables of open-access papers
Resource: https://rummagene.com/

Genes (841):
ABHD15, ABLIM3, ABO, ABTB2, ACAP2, ACAP3, ACMSD, ACP6, ACSM1, ACVR2B, ADAMTS10, ADAMTS8, ADARB2, ADCYAP1R1, ADGRA1, ADGRA2, ADGRD1, ADGRG5, ADPRHL1, AEBP1, AFG3L2, AGA, AGK, AGPAT4, AGRN,
AHDC1, AHNAK, AKAP8L, AKNAD1, AKR7A2, AKR7A3, AKR7L, ALG1, ALG1L2, ALPK3, AMOTL1, ANGEL2, ANKH, ANKRD11, ANKRD23, ANKRD6, ANKS6, ANO2, APCDD1, APOC4, APOL6, APPL2, ARAP1, ARHGAP19, ARHGAP27,
ARHGAP45, ARHGEF10, ARHGEF15, ARID3C, ARID5B, ARNT2, ASB16, ASB18, ASGR1, ASIC2, ASPG, ASPRV1, ATAD3A, ATAD3B, ATAD3C, ATAT1, ATG16L2, ATG2B, ATP4A, B3GALT4, B4GALNT1, B4GALNT3, B4GALNT4, BAHCC1, BAIAP2L2,
BAIAP3, BBS2, BCAR3, BCL3, BFSP1, BNIP3, BORCS5, BPIFC, BRF1, BRF2, BRI3BP, BRINP2, BRSK1, BRSK2, BTBD18, BTNL2, C1GALT1, C1QTNF2, C2CD4A, CABLES2, CABP5, CACHD1, CACNA1B, CAMK4, CAMSAP1,
CAMTA1, CAP2, CAPN15, CARD11, CARMIL2, CARS2, CASC3, CASKIN1, CBFA2T3, CBY2, CCDC137, CCDC154, CCDC170, CCDC183, CCDC6, CCDC71, CCDC85C, CCL4, CCL4L1, CCL4L2, CCNH, CCNT1, CD22, CD248, CD81,
CDH13, CDH20, CDH4, CDH5, CDK5R2, CDK8, CELF5, CEP70, CEP85, CERS3, CFAP157, CFAP74, CGNL1, CHD6, CHD8, CHGA, CHPF2, CHRNB2, CHST2, CIAO3, CIB4, CIT, CLEC11A, CLEC16A, CLEC2D,
CLEC4G, CNDP2, CNGB1, CNKSR3, CNNM4, CNTN2, COA4, COL15A1, COL1A2, COL20A1, COL23A1, COL26A1, COL4A2, COMMD4, COQ8A, CPE, CPNE2, CPNE3, CPSF6, CRAMP1, CRHR2, CRLF1, CRYL1, CSDC2, CSF1R,
CSMD1, CSNK1G2, CSRNP3, CST8, CST9, CST9L, CST9LP1, CTDSP2, CTNNA3, CTSZ, CUEDC1, CUX2, CXXC5, CYBA, CYTH3, D2HGDH, DCP1B, DDAH2, DDX59, DEFB135, DENND3, DGKI, DIDO1, DIP2C, DIPK1B,
DISP2, DISP3, DLGAP2, DMRTB1, DNAH17, DNAJC5, DNLZ, DOCK3, DOT1L, DPPA5, DPYSL4, DSCAML1, DUSP5, DVL1, DVL1P1, DYNC1H1, EBF3, ECHS1, ECSCR, EEF2, EEFSEC, EFNA3, EFNB2, EHBP1L1, EHD3,
EHD4, EID2B, ELANE, ELF5, ELL, ELMO1, EME2, EML5, EMP1, ENGASE, ENTHD1, ENTREP2, EPB41L4A, EPHA1, EPHA4, EPN3, EPO, ERC2, ERGIC1, ERMP1, ESR1, ETS2, EVPL, EXD2, EXT1,
FAM110B, FAM171A2, FAM174B, FAM20C, FAM24A, FAM24B, FAM53A, FASLG, FBRSL1, FBXL18, FBXO47, FFAR1, FFAR2, FGF18, FGFBP1, FHDC1, FIGLA, FILIP1, FLOT1, FNDC1, FNDC3A, FOXL1, FOXN2, FZR1, GAB2,
GAB4, GAK, GAL3ST2, GALNT7, GALNT9, GAS7, GATA4, GDPD5, GFPT2, GGACT, GGCT, GIPR, GLB1L2, GLCCI1, GLI2, GLI3, GLIS1, GLP2R, GMDS, GMNN, GNA11, GNA12, GNMT, GNPNAT1, GNPTG,
GPR150, GPRC5A, GPSM1, GRAMD1B, GRID1, GRIP2, GRPEL2, GRTP1, GSTP1, GUCY2D, HADHA, HCAR1, HDAC4, HEG1, HEPHL1, HEXD, HGFAC, HIP1, HIP1R, HORMAD2, HS3ST3B1, HSBP1, HSF1, HSPA12B, ICOSLG,
IER3, IFI30, IFI44L, IFT140, IGDCC3, IGF1R, IGFBPL1, IGFL2, IGFL3, IGFL4, IGSF9B, IKBKE, IL12A, IMPDH2, INPP5A, INTS1, INTS15, IPPK, IRS1, ISCA1, ISG20L2, ISX, ITGB5, JAKMIP3, JARID2,
JHY, JMY, JPH3, KCNG4, KCNH3, KCNK10, KCNT1, KCTD11, KCTD17, KDM4A, KIAA0513, KIF19, KIF1A, KIF26A, KISS1, KLHDC4, KLHDC8A, KLHL17, KLHL20, KLHL21, KLHL26, KLHL29, KLHL30, KLK4, KNDC1,
KPNA2, KPNA3, KRT1, KRT40, KRT6A, KRT6B, KRT6C, KRT82, KRTAP5-10, KRTAP5-2, KRTAP5-4, KRTAP5-7, KRTAP5-8, LAMA5, LAMC1, LCN8, LDLRAD2, LENG8, LFNG, LGI1, LHFPL2, LIMD1, LMAN2, LMF1, LMF2,
LMO1, LMO3, LMTK2, LMTK3, LOXL1, LPCAT1, LRBA, LRIG1, LRP5, LRRC47, LRRC56, LRRC8B, LRRK1, LRRN4, LRRN4CL, LYSMD2, MACC1, MAD2L2, MAFA, MAGEL2, MAML2, MAN1C1, MAP2K2, MAP2K7, MAP3K12,
MAP3K14, MAP3K6, MAP6D1, MAPK11, MAT1A, MBD3L1, MCMBP, MCOLN3, MEF2D, MEFV, MEGF6, MERTK, METRN, METRNL, MICA, MICAL2, MICAL3, MICALL2, MICB, MIIP, MIOX, MKRN2, MMP10, MMP14, MMP17,
MORN1, MPC1, MPPED1, MRGPRX2, MRGPRX3, MROH6, MRPL2, MRPL23, MRPL45, MS4A10, MTA1, MTCL3, MUC2, MVB12B, MYBPC2, MYF6, MYO15A, MYO3A, MYT1L, N4BP1, N4BP3, NAA11, NAB2, NACAD, NACC2,
NAV3, NAXD, NBEA, NCAPH, NCOA6, NELFCD, NFIL3, NFKBIA, NHLRC4, NKD2, NLRC3, NLRP6, NOL4L, NOS1, NOTCH1, NOTCH3, NPEPL1, NPEPPS, NPHP4, NR2F6, NRROS, NSD1, NSF, NSMCE1, NT5DC3,
NTM, NTN1, NTN3, NUCLEOLIN, NUDT14, NXN, OAS3, OPN3, OPTC, OR1J1, OR2Z1, OR5W2, OR9A4, PANK4, PARP10, PARVB, PCDHB6, PCGF3, PCNX2, PDE1B, PDE7B, PDLIM1, PDP2, PDXDC1, PDXDC2P,
PDXP, PEX14, PGM1, PHETA2, PIEZO1, PIK3CD, PIP5K1C, PKD2, PKNOX1, PLA2G2E, PLCH1, PLCH2, PLD5, PLEKHM2, PLIN5, PLXNA2, PLXNB2, PMPCA, PNP, PNPLA2, PNPLA5, POLR2E, POR, PPM1H, PPP1R14B,
PRCD, PRDM5, PRKCE, PRKCZ, PROZ, PRR23A, PRR23B, PRR23C, PRR29, PRR35, PRSS50, PRTG, PRXL2A, PSPN, PTDSS2, PTGDR2, PTPRG, PTTG1IP, PXDN, PXK, PYY, PYY3, QSOX2, QTGAL, R3HDM4,
RAB17, RAD52, RADIL, RAI1, RAMP1, RAPGEFL1, RASA3, RASL10B, RBFA, RBFOX3, RBM20, RDH13, RECQL5, REM1, REM2, RER1, RGS16, RGS6, RHAG, RIGI, RIMBP2, RIMS3, RIPK4, RLF, RLN3,
RNF130, RNF166, RNF213, RNFT1, ROBO3, RP1L1, RPH3AL, RPRD1B, RPS6KL1, RRP1, RSPH3, RTN4RL2, RUNX1T1, RXRA, RXRB, S100A8, SACK1E, SACK1H, SAMD12, SAMD14, SAP18, SATB2, SBF1, SCAF1, SCAP,
SCNN1G, SCUBE1, SDK2, SEC14L3, SEC16A, SEC24D, SEC31B, SELENOO, SEMA4C, SEMA6B, SERHL, SERHL2, SERPINA3, SGMS1, SH3BP4, SH3PXD2B, SH3RF3, SH3TC2, SHANK1, SHANK2, SHF, SHISA6, SHPK, SIPA1L1, SIPA1L3,
SKI, SKIC2, SLAIN2, SLC11A2, SLC12A7, SLC12A8, SLC16A5, SLC18B1, SLC19A1, SLC22A2, SLC25A10, SLC27A1, SLC2A4, SLC30A9, SLC35D1, SLC36A4, SLC38A8, SLC39A14, SLC45A1, SLC45A3, SLC4A11, SLC51A, SLC6A19, SLC71A1, SLC8A2,
SLC9A3, SLC9A8, SLC9A9, SLIT3, SLURP1, SLX9, SMARCA5, SMPD3, SNX29, SNX29P2, SNX8, SORCS2, SOX13, SOX15, SPACA7, SPATA46, SPRING1, SPRR2A, SPRR2B, SPRR2D, SPRR2E, SPRR2F, SPRR2G, SPSB1, SRRM3,
SSC4D, SSC5D, ST6GALNAC6, STC2, STK32C, STOML1, STX8, STYXL1, SUPT6H, SUSD1, SUSD6, SYN3, SYNDIG1L, SYNE3, SYT9, TAF10, TAF4, TATDN2, TAX1BP3, TBC1D10B, TBC1D12, TBC1D16, TBC1D22A, TBX10, TEAD1,
TECR, TELO2, TESK1, TEX26, TEX29, THRA, TLR3, TM4SF5, TMA16, TMC3, TMEM121, TMEM127, TMEM132C, TMEM132D, TMEM170B, TMEM18, TMEM181, TMEM184A, TMEM88, TMOD3, TNFAIP2, TNN, TNRC18, TNS3, TNXA,
TNXB, TOLLIP, TOP3B, TOPORS, TP73, TPRG1L, TPST1, TRA2A, TRABD, TRAF7, TRAM2, TRIM26, TRIM29, TRIM44, TRIM46, TRIM65, TRPM5, TRPV3, TRRAP, TSKU, TSPEAR, TTC7B, TTC9B, TTLL8, TTYH3,
TUBA1A, TUBGCP2, TXNL4A, UAP1L1, UBE2E2, UBE2F, UNK, UPB1, UPF1, UQCC4, USP18, USP40, USP41P, UVSSA, UXS1, VAC14, VANGL2, VARS1, VAX2, VEGFC, VILL, VPS33A, VPS9D1, VSNL1, VSTM5,
VTI1A, WDFY2, WDR72, WDR86, WFDC1, WHAMM, WIPF3, WLS, WSCD2, XXYLT1, XYLT1, YBX2, YEATS2, YIPF1, YPEL2, YTHDF2, ZBTB38, ZBTB42, ZBTB45, ZBTB46, ZC3H12A, ZC3H12D, ZC3H3, ZCCHC14, ZFPM1,
ZFR2, ZFYVE28, ZMIZ1, ZNF296, ZNF423, ZNF446, ZNF496, ZNF513, ZNF532, ZNF557, ZNF558, ZNF598, ZNF710, ZNHIT2, ZSCAN22, ZZEF1

Set: PMC5557398-13045 2017 515 MOESM1 ESM.xlsx-S8-DUX4 SpecDMCs-Unnamed 3 DUX4
Study: PMC5557398
